Relations of Homo sapiens MAP10 in curated interaction databases, through Pathway Commons

MAP10 interacts with AKAP11 (BioGRID) [PMID 33961781]; AMER1 (BioGRID) [PMID 33961781]; APC (BioGRID) [PMID 33961781]; ATPAF2 (BioGRID) [PMID 33961781]; CAMK1 (BioGRID) [PMID 33961781]; CAMK2B (BioGRID) [PMID 33961781]; CAMK2D (BioGRID) [PMID 33961781]; CAMK2G (BioGRID) [PMID 33961781]; CENPB (BioGRID) [PMID 33961781]; CEP76 (BioGRID) [PMID 33961781]; CWC22 (BioGRID) [PMID 33961781]; DCAF1 (BioGRID) [PMID 33961781]; DNAJC13 (BioGRID) [PMID 33961781]; FHL2 (BioGRID) [PMID 33961781]; GMCL1 (BioGRID) [PMID 33961781]; GPBP1L1 (BioGRID) [PMID 33961781]; HNRNPU (IntAct/BioGRID) [PMID 30021884]; KIAA0232 (BioGRID) [PMID 33961781]; LRP4 (BioGRID) [PMID 33961781]; MIB1 (BioGRID) [PMID 33961781]; PHLDB3 (BioGRID) [PMID 33961781]; PPP1R15B (BioGRID) [PMID 33961781]; PRKACB (BioGRID) [PMID 33961781]; PRKAR1B (BioGRID) [PMID 33961781]; TRIM37 (BioGRID) [PMID 33961781].
MAP10 interacts with TSPYL2 (BioGRID) [PMID 33961781]; WDR62 (BioGRID) [PMID 33961781]; ZC3H18 (BioGRID) [PMID 33961781].